GOBP_REGULATION_OF_T_HELPER_2_CELL_DIFFERENTIATION
Homo sapiens, MSigDB 2026.2.Hs, GO biological process

regulation of T-helper 2 cell differentiation

Exact source: GO:0045628

Members (9):
- ANXA1 (annexin A1)
- ASCL2 (achaete-scute family bHLH transcription factor 2)
- CD86 (CD86 molecule)
- IL18 (interleukin 18)
- NLRP3 (NLR family pyrin domain containing 3)
- PRKCZ (protein kinase C zeta)
- RARA (retinoic acid receptor alpha)
- SOCS5 (suppressor of cytokine signaling 5)
- TNFSF4 (TNF superfamily member 4)
